# PTPN4

Organism: Homo sapiens
Source: Harmonizome dataset MSigDB Cancer Gene Co-expression Modules
Set type: co-expressed gene
Association: gene-gene associations by co-expression of genes across collections of microarray samples
Measurement: gene expression by microarray or RNA-seq

protein tyrosine phosphatase, non-receptor type 4 (megakaryocyte). The protein encoded by this gene is a member of the protein tyrosine phosphatase (PTP) family. PTPs are known to be signaling molecules that regulate a variety of cellular processes including cell growth, differentiation, mitotic cycle, and oncogenic transformation. This protein contains a C-terminal PTP domain and an N-terminal domain homologous to the band 4.1 superfamily of cytoskeletal-associated proteins. This PTP has been shown to interact with glutamate receptor delta 2 and epsilon subunits, and is thought to play a role in signalling downstream of the glutamate receptors through tyrosine dephosphorylation. [provided by RefSeq, Jul 2008] (NCBI Entrez Gene Database, 5775)

Genes (51):
ABHD17A, ADGRG1, ARHGEF3, ARL4C, BTN3A3, CCL4, CD160, CD247, CD7, CST7, CTSW, FYN, GNLY, GNPTAB, GPR65, GZMA, GZMH, GZMM, IL18RAP, IL2RB, ITGAL, JAK1, KIR2DS2, KLRB1, KLRC3,
KLRD1, KLRF1, KLRK1, MATK, MYOM2, NCR3, NKG7, NPRL2, PLAAT4, PRF1, PRKCH, PTGDR, PTGER2, PTPN4, RAB29, RASSF1, RORA, RUNX3, S1PR5, SPON2, SUN2, TBX21, TRD, TTC38, XCL2,
ZAP70

Link: http://www.broadinstitute.org/gsea/msigdb/cards/GNF2_PTPN4
